# positive regulation of intracellular transport

Organism: Homo sapiens
Source: Harmonizome dataset GO Biological Process Annotations 2023
Set type: biological process
Association: gene-biological process associations from curated gene annotations
Measurement: association by literature curation

Any process that activates or increases the frequency, rate or extent of the directed movement of substances within cells. (Gene Ontology, GO_0032388)

Genes (40):
- PDCD10 (programmed cell death 10)
- SORL1 (sortilin related receptor 1)
- RAB29 (RAB29, member RAS oncogene family)
- RUFY3 (RUN and FYVE domain containing 3)
- TPR (translocated promoter region, nuclear basket protein)
- B3GAT3 (beta-1,3-glucuronyltransferase 3)
- ZFAND1 (zinc finger AN1-type containing 1)
- KIF20B (kinesin family member 20B)
- STX18 (syntaxin 18)
- ICE1 (interactor of little elongation complex ELL subunit 1)
- PGAP1 (post-GPI attachment to proteins inositol deacylase 1)
- EHD2 (EH domain containing 2)
- ERGIC3 (ERGIC and golgi 3)
- ATP2A1 (ATPase sarcoplasmic/endoplasmic reticulum Ca2+ transporting 1)
- CAPN10 (calpain 10)
- OAZ1 (ornithine decarboxylase antizyme 1)
- LOC100507537
- EHD1 (EH domain containing 1)
- ACTN2 (actinin alpha 2)
- PRR5L (proline rich 5 like)
- NUMA1 (nuclear mitotic apparatus protein 1)
- PLK3 (polo like kinase 3)
- TENM1 (teneurin transmembrane protein 1)
- MYL1 (myosin light chain 1)
- EIPR1 (EARP complex and GARP complex interacting protein 1)
- PCNT (pericentrin)
- CEP290 (centrosomal protein 290)
- TBC1D20 (TBC1 domain family member 20)
- DYNC1H1 (dynein cytoplasmic 1 heavy chain 1)
- ABCA12 (ATP binding cassette subfamily A member 12)
- RIPOR1 (RHO family interacting cell polarization regulator 1)
- NEDD4 (NEDD4 E3 ubiquitin protein ligase)
- MBD1 (methyl-CpG binding domain protein 1)
- CEP131 (centrosomal protein 131)
- VAMP2 (vesicle associated membrane protein 2)
- STK11 (serine/threonine kinase 11)
- OAZ2 (ornithine decarboxylase antizyme 2)
- PLA2G4E (phospholipase A2 group IVE)
- BCAS3 (BCAS3 microtubule associated cell migration factor)
- SPAG5 (sperm associated antigen 5)

Link: http://amigo.geneontology.org/amigo/term/GO_0032388
